Organism: Bos taurus
Source: Gene Ontology annotations
Aspect: biological process
Evidence codes: IEA electronic annotation

Genes annotated directly: involved in, IEA (7):
- SNF8 (SNF8 subunit of ESCRT-II)
- STAM (signal transducing adaptor molecule)
- STAM2 (signal transducing adaptor molecule 2)
- VPS37B (VPS37B subunit of ESCRT-I)
- VPS37C (VPS37C subunit of ESCRT-I)
- VPS4A (vacuolar protein sorting 4 homolog A)
- VPS4B (vacuolar protein sorting 4 homolog B)

GO term: multivesicular body assembly
The aggregation, arrangement and bonding together of a set of components to form a multivesicular body, a type of late endosome in which regions of the limiting endosomal membrane invaginate to form internal vesicles; membrane proteins that enter the internal vesicles are sequestered from the cytoplasm.
Identifier: GO:0036258
Synonyms: multivesicular body biogenesis; MVB biogenesis; MVB formation
Parent terms: is a multivesicular body organization; is a organelle assembly
